# NOVOBIOCIN

Organism: Homo sapiens
Source: Probes & Drugs

Targets (16):
- TOP2A (DNA topoisomerase II alpha): inhibitor
- ABCG2 (ATP binding cassette subfamily G member 2 (JR blood group)): biochemical pActivity 4.57; cellular pActivity 4.18
- POLQ (DNA polymerase theta): biochemical pActivity 4.62; cellular pActivity 4.33
- PARC: biochemical pActivity 4.57
- HSP90AB1 (heat shock protein 90 alpha family class B member 1): biochemical pActivity 4.08
- KRAS (KRas proto-oncogene, GTPase): biochemical pActivity 4.85; cellular pActivity 4.61
- GYRB: inhibitor; biochemical pActivity 7.34; drug target
- PARE: biochemical pActivity 4.57
- KDR (kinase insert domain receptor): biochemical pActivity 4.6
- MAP1LC3B (microtubule associated protein 1 light chain 3 beta): biochemical pActivity 4.73
- TOPA: inhibitor
- ALB (albumin): biochemical pActivity 4.92
- MAP1LC3A (microtubule associated protein 1 light chain 3 alpha): biochemical pActivity 5.06
- HSP90AA1 (heat shock protein 90 alpha family class A member 1): biochemical pActivity 4.08
- GYRA: inhibitor; biochemical pActivity 7.34; drug target
- TOP2B (DNA topoisomerase II beta): inhibitor
